# NR0B1 (nuclear receptor subfamily 0 group B member 1)

Organism: Homo sapiens
Source: ChEA3 tissue library, lung
Content: genes co-expressed with the factor in samples of this tissue

Co-expressed genes (300):
G6PD, SRXN1, TRIM16L, TRIM16, HKDC1, OSGIN1, MAFG, SLC3A2, AIFM2, TKT, SQSTM1, HTR1D, AKR1C3, PGD, SLC4A2, GSR, PIR, SRC, AKR1B10, SLC16A13, TSKU, PPP2R2C, SCARB1, SOX12, KCTD15,
ARSL, RBCK1, AL135787.1, SLC7A5, FAM131C, CPLX2, CSGALNACT1, RHPN2, PCDHAC2, UGDH, GLI1, NQO1, AKR1B10P1, WNT7B, GCNT3, PLCD3, INHBB, MISP, RAB10, ME1, KIAA1549, LGR4, ABCB6, TRIML2, GCLM,
IGFBP1, SLC35F3, FBXO17, TCEA1P3, NRCAM, PCDHAC1, HCN2, CD99L2, OR1F1, AMIGO2, CNNM1, PTGR1, NPIPB7, ISOC2, RAB15, GCLC, RP11-757O6.6, BCAN, IDH1, CTDNEP1, RP11-496I2.5, SNORC, SLC45A4, TDP2, GABRB3,
ATP2A2, TSSK5P, PDIA4, SMKR1, KRT83, LONP1, TLE1, NECAB2, GJD3, KRT81, GPX2, IQSEC2, RP5-878I13.2, CYP4F11, RCCD1, CEBPG, VN1R48P, NALF2, RSPO3, KAAG1, KIFC3, SLC39A14, NPY4R2, MAP3K10, SLC7A11,
EDA2R, PFKP, AKR1B1, UCHL1, AKT1S1, LTBR, PELP1, TIMP4, GOLGA8T, PRDX1, KRT8, IER5L, SMYD5, RP11-501C14.7, ABCC1, B4GALNT1, TNFRSF1A, GSK3A, LINC00328-2P, EEIG1, COASY, MBTPS2, SLC1A5, BCO1, SEPHS2,
PSAT1, AIFM1, PRAG1, PHKA1, PANX2, BLVRB, POR, YWHAG, TWNK, RPS16, EPB41L1, OSGIN2, RAB3IL1, KIAA0319, AARS1, IGDCC4, CH17-296N19.1, GPI, LASP1, RP11-435I10.3, ANKRD2, KRT18, NEK4P2, FZD2, PRR15,
UNKL, AHCY, CDC25B, ACTN4, DPY19L2P5, GLIS2, HSPA9, LHX8, DDRGK1, CLUH, SCAF1, NLRP2, F7, TYSND1, SLC16A4, URI1, FA2H, NPY4R, PCBD1, CTD-2269E23.4, DNAJC12, FBL, MAP2K6, U2AF2, DHX34,
CDR2L, TXNRD1, DNAJC22, IGFL1P1, RFK, DUSP4, ZNF488, MGST1, PAK4, SLC35F6, SPR, GPRIN2, SLC51B, FADS1, MID1, REPIN1, MRM1, CA12, ERF, ABTB2, RP11-241F15.9, SLC10A4, NPAS2, ZNF777, RP5-862P8.2,
PIGO, SLC35B4, PRYP1, POLRMT, STK32C, MRPS35, ENTPD6, MAFK, SACK1G, BAX, CPN1, IGF1R, CNOT3, ATIC, IARS2, MAP7, C5, HSP90B1, HYOU1, ARHGAP35, TCEA1, UBALD1, PTMS, SLC6A6, DBNDD1,
KDELR1, KRT7, NIPA1, NCOA3, ZNF787, DOK4, MLST8, PLEKHA6, ATP8A2P1, FSCN2, ANKRD27, ESRRA, CNTN1, TNFRSF10B, LRP8, SMOX, AC090094.1, HHIPL2, RP11-385D13.1, BAIAP2L2, GNPDA1, MYO1E, NLN, MEGF8, C1QBP,
SPSB2, SPATA20, ZNF865, FAM81A, TLCD4, CLPTM1, ZNF768, CLN6, MRPL12, TRIB3, MRPS16, GGT1, SLC5A6, FOXD3, TBX18, HNF1A, DDX54, ASIC3, ATP6V1E2, PTDSS2, ABHD4, SMOC1, AC007326.9, KIF3C, IGF2BP1,
HOXA13, RP11-356M20.1, FBXW10B, RUSC2, HAVCR1, GEMIN4, HNRNPA1P33, PDIA6, WWC1, MGAT4B, FECH, CBX8, SLC16A5, IRAK1, LARP1, DNAJA3, SARS2, SMCR8, LRRC59, KEAP1, TMEM250, RAP1GAP, ASB9, ETV4, MYPOP
